GO term: molybdenum ion binding
Species: Gallus gallus
Database: Gene Ontology annotations
Description: Binding to a molybdenum ion (Mo).
Identifier: GO:0030151
Synonyms: Mo ion binding; molybdenum binding
Parent terms: is a transition metal ion binding
Aspect: molecular function
Evidence codes: IBA biological aspect of ancestor; IEA electronic annotation

Genes annotated directly (4):
- XDH (xanthine dehydrogenase): enables, IEA
- MTARC1 (mitochondrial amidoxime reducing component 1): enables, IEA; IBA
- SUOX (sulfite oxidase): enables, IEA
- MOCOS (molybdenum cofactor sulfurase): enables, IEA
